Organism: Homo sapiens
Source: Enrichr library lncHUB lncRNA Co-Expression
Set type: genes whose expression correlates most with the named gene across public RNA-seq samples
Resource: https://amp.pharm.mssm.edu/lnchub/

Genes (100):
ANKRD30BL, AP4S1, ASB18, C20orf203, C9orf78, CABP1, CACNA1A, CATSPER4, CBLL2, CCT8L2, CD160, CRX, CRYGA, CST8, CYLC2, CZIB, DAND5, DAOA, DEFB105A, DEFB118, DEPDC4, DKKL1, DUSP19, EBF1, EID2B,
EXD1, FAM221B, GALNTL5, GJD4, GLT6D1, GOLGA6A, GOLGA6B, GOLGA6C, GOLGA6D, GOLGA6L2, GOLGA8F, GOLGA8G, GOLGA8S, GSTT4, KHDRBS2, KIR3DX1, KLHL10, KPNA5, KRT34, LYPD4, MAGEL2, METTL16, MICU3, MIP, MSANTD1,
NCR1, NFIC, NFILZ, OR10K1, OR10K2, OR2B3, OR4K2, OR5A1, OR5AP2, OR5W2, OR6C65, OR6S1, OR9Q1, PCDHB1, PINK1, POU6F1, PPP5D1P, PROP1, PRPF38A, PRSS37, RSPH6A, RUNDC3B, SEC14L3, SHOX, SKIDA1,
SLC19A4P, SLC35G3, SLC35G4, SLC35G5, SPATA3, SPATA4, SREK1IP1, STPG2, TAAR5, TERB1, TEX54, TMEM225, TMEM271, TMPRSS12, TRIM75, UBE3D, USHBP1, VAMP2, ZAN, ZIM3, ZNF442, ZNF483, ZNF583, ZNF843, ZYG11B

Set: LINC01562
